Compound: Prasugrel
Species: Homo sapiens
Database: DSigDB
Evidence: text mining of abstracts

Genes named with it (18):
- PLA2G15 (phospholipase A2 group XV): PMID 20107305, 21718234, 23117664, 20828843, 22338575, 24759796
- PPIG (peptidylprolyl isomerase G): PMID 23360266, 20659022, 21111931, 20839914, 20094648
- CYP2B6 (cytochrome P450 family 2 subfamily B member 6): PMID 21189331, 20228231, 21036950, 19948947, 21828263, 23615745
- P2RY2 (purinergic receptor P2Y2): PMID 21067313, 24931384, 21293086, 23171128, 21725128, 21852599
- VASP (vasodilator stimulated phosphoprotein): PMID 23911273, 23414938, 24182762, 24154863, 23903326, 22863374
- SERPINA5 (serpin family A member 5): PMID 20107305, 21421187, 21884029, 23375617, 24154566, 23912916
- F9 (coagulation factor IX): PMID 24435325, 23311679, 23806863, 23664633, 22871190, 22920489
- INS (insulin): PMID 21822392, 24154787, 23440622, 20123237, 20852754
- WDTC1 (WD and tetratricopeptide repeats 1): PMID 21067313, 22220778, 21794076, 21878045, 21494888, 20956485
- CDT1 (chromatin licensing and DNA replication factor 1): PMID 23149816, 22568693, 22568693, 22489610, 22906906, 20801494
- TFRC (transferrin receptor): PMID 21075402, 22080986, 23068568, 24435325, 21639823, 21639823
- HLP (hyperkeratosis lenticularis perstans): PMID 20421791, 20228231, 21828263, 21895761, 22900583, 21550074
- PTGS1 (prostaglandin-endoperoxide synthase 1): PMID 21505714, 22119155, 22160013, 22160013, 22724411
- MMEL1 (membrane metalloendopeptidase like 1): PMID 23414938, 21713327, 24435325, 23469943, 23311679, 22436970
- CYP2C8 (cytochrome P450 family 2 subfamily C member 8): PMID 21884870, 22428882, 21985070, 22453194, 23137413, 21689142
- CYGB (cytoglobin): PMID 21880067, 22619468, 22461122, 20629598, 21618679, 23591705
- ATP4A (ATPase H+/K+ transporting subunit alpha): PMID 21254864, 22885533, 21650084, 20561798, 22183250, 24239201
- F3 (coagulation factor III, tissue factor): PMID 21447613, 20394927, 24368019, 21071695, 24686236
